mitotic spindle microtubule depolymerization
Macaca mulatta, Gene Ontology annotations

The removal of tubulin heterodimers from one or both ends of a microtubule that is part of the mitotic spindle.

Identifier: GO:1990755
Synonyms: mitotic spindle microtubule depolymerisation
Parent terms: is a microtubule depolymerization
Aspect: biological process
Evidence codes: IEA electronic annotation

Genes annotated directly (1):
- CCSAP (centriole, cilia and spindle associated protein): involved in, IEA
